GO term: response to oxidative stress
Species: Nakaseomyces glabratus CBS 138
Database: Gene Ontology annotations
Description: Any process that results in a change in state or activity of a cell or an organism (in terms of movement, secretion, enzyme production, gene expression, etc.) as a result of oxidative stress, a state often resulting from exposure to high levels of reactive oxygen species, e.g. superoxide anions, hydrogen peroxide (H2O2), and hydroxyl radicals.
Identifier: GO:0006979
Parent terms: is a response to stress
Child terms with annotated genes: response to reactive oxygen species (11); response to hydroperoxide (1); cellular response to oxidative stress (31); regulation of mRNA stability involved in response to oxidative stress (1)
Aspect: biological process
Evidence codes: IEA electronic annotation

Genes annotated directly: acts upstream of or within, IEA (7):
CAGL0A02365g, CAGL0B00836g, CAGL0E04774g, CAGL0I00242g, CAGL0I00264g, CCP1, GPX2

Further genes annotated to more specific terms (31):
AP1, ATG1, CAGL0D04312g, CAGL0E00649g, CAGL0E04356g, CAGL0F06985g, CAGL0H06831g, CAGL0K05813g, CAGL0K10252g, CTA1, GCN2, GCN4, GLR1, GSH2, HOG1, LYS7, MSN2, MSN4, NTH1, ORI1, PEP1, PST2, SKN7, SOD1, TDH3,
TPS2, TRR1, TRR2, TRX2, TSA1, YBP1
